Organism: Macaca mulatta
Source: Gene Ontology annotations
Aspect: molecular function
Evidence codes: IBA biological aspect of ancestor; IEA electronic annotation

Genes annotated directly (5):
- CX3CR1: enables, IEA
- ITGA4 (integrin subunit alpha 4): contributes to, IEA
- ITGAV (integrin subunit alpha V): contributes to, IEA
- ITGB1 (integrin subunit beta 1): contributes to, IEA; IBA
- ITGB3 (integrin subunit beta 3): contributes to, IEA

GO term: C-X3-C chemokine binding
Binding to a C-X3-C chemokine; C-X3-C chemokines have three amino acids between the first two cysteines of the characteristic four-cysteine motif.
Identifier: GO:0019960
Parent terms: is a chemokine binding
